Organism: Homo sapiens
Source: Gene Ontology annotations
Aspect: biological process
Evidence codes: IEA electronic annotation; ISS sequence or structural similarity; TAS traceable author statement

Genes annotated directly (7):
- TGFBR3 (transforming growth factor beta receptor 3): involved in, ISS
- LYL1 (LYL1 basic helix-loop-helix family member): involved in, ISS; IEA
- HIPK1 (homeodomain interacting protein kinase 1): involved in, ISS PMID:20231426
- KMT2A (lysine methyltransferase 2A): involved in, IEA
- TEK (TEK receptor tyrosine kinase): involved in, TAS PMID:18366015
- MFAP5 (microfibril associated protein 5): involved in, ISS; IEA
- ZFP36L2 (ZFP36 like 2 zinc finger CCCH-type): involved in, ISS; IEA

Further genes annotated to more specific terms (1):
CDK5RAP3

GO term: definitive hemopoiesis
A second wave of blood cell production that, in vertebrates, generates long-term hemopoietic stem cells that continuously provide erythroid, myeloid and lymphoid lineages throughout adulthood.
Identifier: GO:0060216
Synonyms: definitive haemopoiesis; definitive hematopoiesis
Parent terms: is a hemopoiesis
Child terms with annotated genes: definitive erythrocyte differentiation (2)
